# PMC11462941-CAS-115-2947-s001.pdf-70-HAND2_HAND2

Organism: Homo sapiens
Source: Harmonizome dataset Rummagene Transcription Factor Associations 2026
Set type: transcription factor
Association: gene-transcription factor associations from automated text-mining of biomedical literature
Measurement: association by text-mining

Genes (46):
- CHST7 (carbohydrate sulfotransferase 7)
- RICTOR (RPTOR independent companion of MTOR complex 2)
- CRBN (cereblon)
- GPR149 (G protein-coupled receptor 149)
- WAC (WW domain containing adaptor with coiled-coil)
- ZNF497 (zinc finger protein 497)
- MX2 (MX dynamin like GTPase 2)
- FHOD3 (formin homology 2 domain containing 3)
- RORA (RAR related orphan receptor A)
- ACVR1B (activin A receptor type 1B)
- NATD1 (N-acetyltransferase domain containing 1)
- ZNF263 (zinc finger protein 263)
- COPRS (coordinator of PRMT5 and differentiation stimulator)
- SMAD4 (SMAD family member 4)
- CACYBP (calcyclin binding protein)
- MAP3K2 (mitogen-activated protein kinase kinase kinase 2)
- ZNF830 (zinc finger protein 830)
- ZNF335 (zinc finger protein 335)
- USP1 (ubiquitin specific peptidase 1)
- RABGGTA (Rab geranylgeranyltransferase subunit alpha)
- RNASE4 (ribonuclease A family member 4)
- ARIH2 (ariadne RBR E3 ubiquitin protein ligase 2)
- PRPF19 (pre-mRNA processing factor 19)
- ELL2 (elongation factor for RNA polymerase II 2)
- KRCC1 (lysine rich coiled-coil 1)
- EDNRA (endothelin receptor type A)
- TATDN1 (TatD DNase domain containing 1)
- RIC3 (RIC3 acetylcholine receptor chaperone)
- STN1 (STN1 subunit of CST complex)
- BPTF (bromodomain PHD finger transcription factor)
- ZNF8 (zinc finger protein 8)
- ZBTB34 (zinc finger and BTB domain containing 34)
- TMEM169 (transmembrane protein 169)
- PPARA (peroxisome proliferator activated receptor alpha)
- FMR1 (fragile X messenger ribonucleoprotein 1)
- JPT1 (Jupiter microtubule associated homolog 1)
- ZNF792 (zinc finger protein 792)
- IKZF5 (IKAROS family zinc finger 5)
- ZNF891 (zinc finger protein 891)
- IMPA2 (inositol monophosphatase 2)
- SLAIN1 (SLAIN family member 1)
- NT5M (5',3'-nucleotidase, mitochondrial)
- CERS2 (ceramide synthase 2)
- TMEM74B (transmembrane protein 74B)
- ZNF574 (zinc finger protein 574)
- OSBPL7 (oxysterol binding protein like 7)

Study: PMC11462941
